Organism: Rattus norvegicus
Source: Rat Genome Database disease ontology annotations
Evidence codes: IMP mutant phenotype

Genes annotated directly (2):
- Tshr (thyroid stimulating hormone receptor): treatment, IMP PMID:29507327
- Tshr<em1Mlit>: treatment, IMP PMID:29507327

Further genes annotated to more specific terms (9):
- Slc26a4 (solute carrier family 26 member 4)
- Trhr (thyrotropin releasing hormone receptor)
- Ttf1 (transcription termination factor 1)
- Pax8 (paired box 8)
- Thra (thyroid hormone receptor alpha)
- Tbl1x (transducin (beta)-like 1 X-linked)
- Irs4 (insulin receptor substrate 4)
- Tshb (thyroid stimulating hormone subunit beta)
- Nkx2-5 (NK2 homeobox 5)

Disease: Congenital Nongoitrous Hypothyroidism
Identifier: DOID:9000591
Synonyms: congenital hypothyroidism due to TSH resistance; hypothyroidism due to unresponsiveness to thyrotropin; resistance to thyroid-stimulating hormone; resistance to thyrotropin; RTSH; thyrotropin resistance
Parent terms: is a congenital hypothyroidism
Child terms with annotated genes: congenital nongoitrous hypothyroidism 4 (1); congenital nongoitrous hypothyroidism 2 (3); congenital nongoitrous hypothyroidism 5 (1); congenital nongoitrous hypothyroidism 1 (1); congenital nongoitrous hypothyroidism 6 (1); congenital nongoitrous hypothyroidism 9 (1); congenital nongoitrous hypothyroidism 7 (1); congenital nongoitrous hypothyroidism 8 (1)
